Organism: Rattus norvegicus
Source: Alliance of Genome Resources disease annotations
Evidence codes: IDA direct assay; IEA electronic annotation

Associated genes (4):
- Casr (calcium-sensing receptor): implicated via orthology, IEA based on CASR (Hsa)
- Trmt5 (tRNA methyltransferase 5): implicated via orthology, IEA based on TRM5 (Sce)
- Pth (parathyroid hormone): implicated, IDA PMID:23261531
- Pth1r (parathyroid hormone 1 receptor): implicated, IDA PMID:16036863

Further genes annotated to more specific terms (5):
- Gna11 (G protein subunit alpha 11)
- Cyp24a1 (cytochrome P450, family 24, subfamily a, polypeptide 1)
- Pik3r1 (phosphoinositide-3-kinase regulatory subunit 1)
- Ap2s1 (adaptor related protein complex 2 subunit sigma 1)
- Slc34a1 (solute carrier family 34 member 1)

Disease: hypercalcemia
Abnormally high level of calcium in the blood.
Identifier: DOID:12678
Synonyms: hypercalcemia disease; hypercalcemias; Milk Alkali Syndrome
Parent terms: is a calcium metabolism disease; is a Water-Electrolyte Imbalance
Child terms with annotated genes: familial hypocalciuric hypercalcemia (3); SHORT syndrome (1); Infantile Hypercalcemia (2)
